GO term: stereocilium membrane
Species: Homo sapiens
Database: Gene Ontology annotations
Description: The portion of the plasma membrane surrounding a stereocilium.
Identifier: GO:0060171
Parent terms: is a neuron projection membrane; part of stereocilium
Aspect: cellular component
Evidence codes: IEA electronic annotation; ISS sequence or structural similarity

Genes annotated directly (1):
- USH2A (usherin): located in, ISS; IEA

Genes annotated directly: located in, IEA (6):
ADGRV1, CLRN2, MYO1C, PKHD1L1, RIPOR2, VEZT
